Organism: Schizosaccharomyces pombe
Source: PomBase single-locus phenotype annotations

Genes whose perturbation gives this phenotype (11):
- ago1 (argonaute): ago1delta (deletion, quantitative PCR) PMID:40923761
- cid14 (TRAMP complex poly(A) polymerase subunit Cid14): cid14delta (deletion, reporter gene assay) PMID:17512405
- clr4 (histone lysine H3-K9 methyltransferase (Suv39) Clr4): clr4-G341D (amino_acid_mutation, Not assayed or wild type, Western blot assay) PMID:11242054; clr4delta (deletion, Western blot assay) PMID:11242054; clr4-GS253 (amino_acid_mutation, Not assayed or wild type, reporter gene assay) PMID:34524082; 1 more
- cul4 (CLRC complex subunit, cullin 4): cul4-1 (fusion_or_chimera, Not assayed or wild type, reporter gene assay) PMID:16127433
- ers1 (RNA-silencing factor Ers1): ers1delta (deletion, reporter gene assay) PMID:18658154
- lid2 (Lid2 complex histone demethylase subunit Lid2): lid2-j (unknown, Not assayed or wild type, cell growth assay) PMID:18957202
- raf1 (CLRC ubiquitin ligase complex WD repeat subunit Raf1/Dos1): raf1-deltaLIII (partial_amino_acid_deletion, Not assayed or wild type, reporter gene assay) PMID:24449894; raf1-deltaWD (partial_amino_acid_deletion, Not assayed or wild type, reporter gene assay) PMID:24449894; raf1-WD (partial_amino_acid_deletion, Not assayed or wild type, reporter gene assay) PMID:24449894; 3 more
- rdp1 (RNA-directed RNA polymerase (RDRC) Rdp1): rdp1-D903A (amino_acid_mutation, Not assayed or wild type, Western blot assay) PMID:15615848
- rhp6 (ubiquitin-conjugating enzyme E2 2): rhp6+ (wild_type, Overexpression, reporter gene assay) PMID:17363370
- rik1 (CLRC ubiquitin ligase complex WD repeat protein Rik1): rik1-K812* (partial_amino_acid_deletion, Not assayed or wild type, transcript expression level) PMID:27738016
- swi6 (heterochromatin (HP1) family chromodomain protein Swi6): swi6delta (deletion, reporter gene assay) PMID:39945308

Phenotype: abolished chromatin silencing at centromere outer repeat
A cellular process phenotype observed in the vegetative growth phase of the life cycle in which chromatin silencing does not occur at centromere outer repeat regions.
Identifier: FYPO:0007334
Synonyms: abolished chromatin silencing at centromere otr; abolished chromatin silencing at centromere outer repeat during vegetative growth; abolished chromatin silencing at centromere outer repeat region; abolished chromatin silencing at centromeric outer repeat region; abolished heterochromatin silencing at centromere outer repeat region; chromatin silencing at centromere outer repeat abolished
Parent terms: is a abnormal chromatin silencing at centromere outer repeat; is a abolished chromatin silencing
